Disease: Coffin-Siris syndrome 10
Species: Rattus norvegicus
Database: Rat Genome Database disease ontology annotations
Description: A Coffin-Siris syndrome characterized by mild to severe intellectual disability, global developmental delay, mild but distinct facial dysmorphism, fifth finger clinodactyly, and small stature that has material basis in heterozygous mutation in the SOX4 gene on chromosome 6p22.3.
Identifier: DOID:0112371
Synonyms: CSS10; IDDSDF; INTELLECTUAL DEVELOPMENTAL DISORDER WITH SPEECH DELAY AND DYSMORPHIC FACIES; SOX4-RELATED CONDITION
Parent terms: is a Coffin-Siris syndrome
Evidence codes: ISO sequence orthology

Genes annotated directly (1):
- Sox4 (SRY-box transcription factor 4): ISO from OMIM; ISO from ClinVar PMID:25741868
